Organism: Caenorhabditis elegans
Source: WormEnrichr library GO Biological Process 2018
Set type: genes annotated to a Gene Ontology biological process

Genes (12):
cdk-5, cdka-1, dhc-1, egl-3, eipr-1, rund-1, unc-104, unc-108, vps-50, vps-51, vps-52, vps-53

Set: regulation of dense core granule transport (GO:1904809)
